GO term: structural constituent of cell wall
Species: Dictyostelium discoideum
Database: Gene Ontology annotations
Description: The action of a molecule that contributes to the structural integrity of a cell wall.
Identifier: GO:0005199
Parent terms: is a structural molecule activity
Aspect: molecular function
Evidence codes: IMP mutant phenotype

Genes annotated directly (2):
- cotE (spore coat protein): enables, IMP PMID:17416892
- pspB (prespore protein): enables, IMP PMID:10564654
